GO term: mRNA cis splicing, via spliceosome
Species: Nakaseomyces glabratus CBS 138
Database: Gene Ontology annotations
Description: The joining together, after removal of an intervening sequence composed of one or more introns, of two segments of the same RNA molecule via spliceosomal catalysis to produce an mRNA composed only of exon sequences that all came from the same primary transcript.
Identifier: GO:0045292
Synonyms: nuclear mRNA cis splicing, via spliceosome
Parent terms: is a mRNA splicing, via spliceosome
Aspect: biological process
Evidence codes: IEA electronic annotation

Genes annotated directly: acts upstream of or within, IEA (9):
CAGL0F02475g, CAGL0J09592g, CAGL0M10912g, CAGL0K08074g, CAGL0E01023g, CAGL0L08404g, CAGL0E06446g, CAGL0L05368g, CAGL0C01529g
